Organism: Homo sapiens
Source: miEAA, NPInter precursor

microRNAs (2):
hsa-mir-148a hsa-mir-148b

microRNA set: SLA
